# glycogen degradation III

Organism: Mus musculus
Source: MouseCyc, ConsensusPathDB

Genes (11):
ENSMUSG00000106877 ENSMUSG00000116466 Mgam Pgm1 Pgm2 Pgm2l1 Pgm3 Pgm5 Pygb Pygl Pygm
